# LINC01500

Organism: Homo sapiens
Source: Enrichr library lncHUB lncRNA Co-Expression
Set type: genes whose expression correlates most with the named gene across public RNA-seq samples
Resource: https://amp.pharm.mssm.edu/lnchub/

Genes (100):
OCA2, PSEN2, XPC, CD63, LRMDA, CA14, MYH10, DCSTAMP, CAPN3, SLC7A4, SLC17A5, MYO1D, VPS11, RENBP, NOD1, HEXA, TSPAN4, TMEM98, NAGLU, NBR1, CLCN7, MITF, ALX1, PMEL, TBC1D16,
INPP5K, HSPB2-C11orf52, SNX8, HSPB2, SLC35B2, ST3GAL4, NAB2, PKNOX2, ACCSL, C10orf90, PAX3, CTSB, GAPDHS, FBXO7, TCERG1L, VAT1, WDR81, SPRING1, CABLES1, SLC24A5, EXTL1, LRPAP1, PTCHD4, APLP2, ITGB3,
HACD1, RAB27A, PTPRM, PHF23, VPS18, PROS1, ARMCX3, LURAP1, CCDC140, MESD, SHE, MTHFR, TCTN3, GPR143, ST3GAL5, GLB1L, S100A13, TSPAN10, NPC2, SLC27A6, GHDC, ITGA9, ANXA5, DCTD, SOX10,
PDE5A, RETREG2, CRTAP, SDCBP, DAPK2, STK32A, METTL9, LRRN4CL, RXRG, TRAK2, SNX1, MIEF2, CRYGN, GYPC, SNX25, CITED1, HHAT, S100A1, HS1BP3, MLANA, GLMP, PLEKHA4, DTX4, RAB38, DUSP6
